Organism: Rattus norvegicus
Source: Gene Ontology annotations
Aspect: biological process
Evidence codes: ISO sequence orthology

Genes annotated directly (1):
- Llgl1 (LLGL scribble cell polarity complex component 1): acts upstream of or within, ISO

Further genes annotated to more specific terms (6):
Crb2 Lhx2 Nherf1 Pdcd6ip Wdr1 Wnt11

GO term: maintenance of apical/basal cell polarity
Retaining the established polarization of a cell along its apical/basal axis.
Identifier: GO:0035090
Parent terms: is a maintenance of cell polarity; is a establishment or maintenance of apical/basal cell polarity
Child terms with annotated genes: maintenance of epithelial cell apical/basal polarity (6)
